# Phf1 (PHD finger protein 1)

Organism: Mus musculus
Source: RegNetwork

Targets (4):
- Cdk5 (cyclin dependent kinase 5)
- Ewsr1 (Ewing sarcoma breakpoint region 1)
- Ezh2 (enhancer of zeste 2 polycomb repressive complex 2 subunit)
- Hic1 (hypermethylated in cancer 1)
